# capillary bed

Organism: Mus musculus
Source: Alliance of Genome Resources curated wild-type expression
Aspect: anatomical structure

Genes expressed here (1):
- Lpl (lipoprotein lipase): (TS25, immunohistochemistry) PMID:21059267; (TS24, immunohistochemistry) PMID:21059267

Further genes annotated to more specific terms (28):
- Acta2 (actin alpha 2, smooth muscle, aorta)
- Apoc2 (apolipoprotein C2)
- Aqp1 (aquaporin 1)
- Aqp3 (aquaporin 3)
- Cdh15 (cadherin 15)
- Col15a1 (collagen, type XV, alpha 1)
- Ctnna1 (catenin alpha 1)
- Ctnnb1 (catenin beta 1)
- Dtna (dystrobrevin alpha)
- Emcn (endomucin)
- Flt1 (FMS-like tyrosine kinase 1)
- Fras1 (Fraser extracellular matrix complex subunit 1)
- Gpx1 (glutathione peroxidase 1)
- Gpx3 (glutathione peroxidase 3)
- Gpx4 (glutathione peroxidase 4)
- Grb10 (growth factor receptor bound protein 10)
- Jup (junction plakoglobin)
- Kdr (kinase insert domain protein receptor)
- Lgals9 (lectin, galactose binding, soluble 9)
- Nid1 (nidogen 1)
- Pecam1 (platelet/endothelial cell adhesion molecule 1)
- Plvap (plasmalemma vesicle associated protein)
- Ptprm (protein tyrosine phosphatase receptor type M)
- Rasip1 (Ras interacting protein 1)
- Shroom2 (shroom family member 2)
- Slc16a2 (solute carrier family 16 (monocarboxylic acid transporters), member 2)
- Tagln2 (transgelin 2)
- Vwf (Von Willebrand factor)

Identifier: EMAPA:36291
Parent terms: is a vascular element
Child terms with annotated genes: capillary (29)
